Organism: Homo sapiens
Source: Harmonizome dataset GeneRIF Biological Term Annotations
Set type: biological term
Association: gene-biological term associations from literature-supported statements describing functions of genes
Measurement: association by literature curation

Genes (28):
- ANXA5 (annexin A5)
- CHMP2B (charged multivesicular body protein 2B)
- ADAMTS5 (ADAM metallopeptidase with thrombospondin type 1 motif 5)
- PACSIN2 (protein kinase C and casein kinase substrate in neurons 2)
- MTSS2 (MTSS I-BAR domain containing 2)
- APOE (apolipoprotein E)
- PACSIN1 (protein kinase C and casein kinase substrate in neurons 1)
- RB1 (RB transcriptional corepressor 1)
- SLC4A1 (solute carrier family 4 member 1 (Diego blood group))
- SYNE1 (spectrin repeat containing nuclear envelope protein 1)
- VEGFA (vascular endothelial growth factor A)
- ANK1 (ankyrin 1)
- MAPK1 (mitogen-activated protein kinase 1)
- FMOD (fibromodulin)
- FNBP1 (formin binding protein 1)
- ARL1 (ARF like GTPase 1)
- EGFR (epidermal growth factor receptor)
- NR1D1 (nuclear receptor subfamily 1 group D member 1)
- FN1 (fibronectin 1)
- TP63 (tumor protein p63)
- MAPK8 (mitogen-activated protein kinase 8)
- BIN1 (bridging integrator 1)
- MAPK14 (mitogen-activated protein kinase 14)
- KCNMA1 (potassium calcium-activated channel subfamily M alpha 1)
- SNCA (synuclein alpha)
- IL1B (interleukin 1 beta)
- LUM (lumican)
- EFEMP2 (EGF-like fibulin extracellular matrix protein 2)

Gene list: deformation
